Organism: Homo sapiens
Source: DisGeNET, all sources
Class: Neoplastic Process

Score below 0.1, mostly text-mined (11):
- HRAS (HRas proto-oncogene, GTPase)
- KRAS (KRas proto-oncogene, GTPase)
- TP53 (tumor protein p53)
- CDKN2A (cyclin dependent kinase inhibitor 2A)
- PIK3CA (phosphatidylinositol-4,5-bisphosphate 3-kinase catalytic subunit alpha)
- PLCG1 (phospholipase C gamma 1)
- PTEN (phosphatase and tensin homolog)
- USP14 (ubiquitin specific peptidase 14)
- CAMTA1 (calmodulin binding transcription activator 1)
- QTRT1 (queuine tRNA-ribosyltransferase catalytic subunit 1)
- H3P10 (H3 histone pseudogene 10)

Disease: Angiosarcoma of liver
UMLS: C0345907
